Organism: Danio rerio
Source: ZFIN single-gene phenotypes, by affected structure or process
Aspect: zebrafish anatomy

Genes whose perturbation gives this phenotype (27):
- clcn7 (Cl-/H+ antiporter 7): (lacks parts or has fewer parts of type tooth 4V) AB + MO1-clcn7 ZDB-PUB-190315-5; (lacks parts or has fewer parts of type tooth 3V) AB + MO1-clcn7 ZDB-PUB-190315-5; (lacks parts or has fewer parts of type tooth 5V) AB + MO1-clcn7 ZDB-PUB-190315-5
- col11a2 (collagen, type XI, alpha 2): (composition) WT + MO1-col11a2 ZDB-PUB-090731-13
- edn1 (endothelin 1): (decreased length) edn1<tf216b/tf216b> ZDB-PUB-030304-18; (malformed) edn1<tf216b/tf216b> ZDB-PUB-030304-18
- ext2 (exostosin glycosyltransferase 2): (has fewer parts of type ceratobranchial 5 tooth) ext2<to273b/to273b> ZDB-PUB-120125-20; (apoptotic) ext2<to273b/to273b> ZDB-PUB-120125-20; (ossified) ext2<to273b/to273b> ZDB-PUB-120125-20; 2 more
- extl3 (exostosin like glycosyltransferase 3): (decreased length) extl3<tw24/tw24> ZDB-PUB-120125-20; (has fewer parts of type ceratobranchial 5 tooth) extl3<tw24/tw24> ZDB-PUB-120125-20
- fgf8a (fibroblast growth factor 8a): (bone mineralization decreased occurrence) fgf8a<ti282a/ti282a> ZDB-PUB-190902-20; (bone mineralization decreased occurrence) fgf8a<ti282a/+> ZDB-PUB-190902-20
- fosab (Fos proto-oncogene, AP-1 transcription factor subunit b): (ossification process quality) WT + MO2-fosab ZDB-PUB-230904-62; (bone mineralization decreased process quality) WT + MO2-fosab ZDB-PUB-230904-62; (ossification process quality) WT + CRISPR1-fosab + CRISPR2-fosab ZDB-PUB-230904-62; 1 more
- gli1 (GLI family zinc finger 1): (has fewer parts of type ceratobranchial 5 tooth) gli1<tm276b/tm276b> ZDB-PUB-120125-20; (decreased length) gli1<tm276b/tm276b> ZDB-PUB-120125-20
- gli2a (GLI family zinc finger 2a): (decreased length) gli2a<ty119/ty119> ZDB-PUB-120125-20; (has fewer parts of type ceratobranchial 5 tooth) gli2a<ty119/ty119> ZDB-PUB-120125-20
- gpc4 (glypican 4): (absent) gpc4<hi1688Tg/hi1688Tg>; ir937Tg ZDB-PUB-161203-3
- hes4 (hes family bHLH transcription factor 4): (bone mineralization decreased process quality) her9<co66/co66> ZDB-PUB-221230-3; (composition) her9<co66/co66> ZDB-PUB-221230-3
- mecom (MDS1 and EVI1 complex locus): (bone mineralization decreased occurrence) mecom<co1005/co1005> ZDB-PUB-200212-13; (decreased size) mecom<co1005/co1005> ZDB-PUB-200212-13
- panx3 (pannexin 3): (perichondral ossification decreased process quality) WT + MO1-panx3 + MO4-tp53 ZDB-PUB-150718-4
- pold1 (polymerase (DNA directed), delta 1, catalytic subunit): (has fewer parts of type ceratobranchial 5 tooth) pold1<tf21c/tf21c> ZDB-PUB-970210-29
- prdm16 (PR domain containing 16): (decreased size) prdm16<co1006/co1006> ZDB-PUB-200212-13; (bone mineralization decreased occurrence) prdm16<co1006/co1006> ZDB-PUB-200212-13
- prkci (protein kinase C, iota): (decreased length) prkci<m129/m129> ZDB-PUB-120125-20; (has fewer parts of type ceratobranchial 5 tooth) prkci<m129/m129> ZDB-PUB-120125-20
- rmrp: (bone mineralization delayed) rmrp<zf3563/zf3563> ZDB-PUB-190627-12
- shoc2 (SHOC2 leucine rich repeat scaffold protein): (poorly ossified) shoc2<uky102/uky102> ZDB-PUB-181018-7
- slc10a7 (solute carrier family 10 member 7): (decreased size) WT + MO1-slc10a7 ZDB-PUB-180609-12
- slc35b2 (solute carrier family 35 member B2): (ossified) slc35b2<to216z/to216z> ZDB-PUB-110110-31; (has fewer parts of type ceratobranchial 5 tooth) slc35b2<to14mx/to14mx> ZDB-PUB-120125-20; (decreased length) slc35b2<to14mx/to14mx> ZDB-PUB-120125-20
- sox9a (SRY-box transcription factor 9a): (decreased size) sox9a<hi1134Tg> ZDB-PUB-050209-1
- sox9b (SRY-box transcription factor 9b): (aplastic) WT + MO2-sox9b + MO3-sox9b ZDB-PUB-050209-1
- tgfb3 (transforming growth factor, beta 3): (ossified) SING + MO1-tgfb3 + MO2-tgfb3 ZDB-PUB-100427-5
- uxs1 (UDP-glucuronate decarboxylase 1): (decreased size) uxs1<w60/w60> ZDB-PUB-100317-28
- wls (Wnt ligand secretion mediator): (absent) wls<c186/c186>; ir937Tg ZDB-PUB-161203-3
- wnt5b (wingless-type MMTV integration site family, member 5b): (absent) wnt5b<hi2735bTg/hi2735bTg>; ir937Tg ZDB-PUB-161203-3
- wnt9a (wingless-type MMTV integration site family, member 9A): (absent) wnt9a<zf754/zf754>; ir937Tg ZDB-PUB-161203-3

Further genes annotated to more specific terms (36):
ikbkb, smoc2, lef1, csf1rb, pitx2, vps4b, polr1d, eda, acvr2aa, unm_t30458, unm_t301394, rfc2, barx1, acvr2ba, ric1, rspo3, ftt, trrap, csf1ra, hmgcrb, chd7, mafbb, cdh2, pax9, nucleolin,
edar, scpp5, atp2b1a, rfc5, rspo2, sp7, dlx3b, polr1c, axin1, ssuh2rs1, wnt10a

Phenotype: ceratobranchial 5 bone
Ceratobranchial bone that is the most posterior, bilaterally paired ventral pharyngeal arch bone. Ceratobranchial 5 ossifies before ceratobranchials 1-4.  In the adult, ceratobranchial 5 is heavily ossified and crescent-shaped with two to three rows of posteromedially directed teeth. The anteroventral tips of ceratobranchials 5 meet medially and are ligamentously joined.
Identifier: ZFA:0001239
Parent terms: is a ceratobranchial bone; part of pharyngeal arch 7 skeleton
Child terms with annotated genes: ceratobranchial 5 tooth (43)
